Disease: tracheal stenosis
Species: Rattus norvegicus
Database: Alliance of Genome Resources disease annotations
Description: A pathological narrowing of the TRACHEA.
Identifier: DOID:3227
Synonyms: stenosis of trachea; Tracheal Stenoses
Parent terms: is a tracheal disease
Child terms with annotated genes: spondyloepimetaphyseal dysplasia with tracheal stenosis and ectodermal dysplasia (1)
Evidence codes: IEA electronic annotation; IEP expression pattern

Associated genes (2):
- Drd1 (dopamine receptor D1): marker, IEP PMID:21527662
- Tgfb1 (transforming growth factor, beta 1): implicated via orthology, IEA based on TGFB1 (Hsa)

Further genes annotated to more specific terms (1):
- Mims1 (mitochondrial inner membrane scaffold 1)
